RNA sequestering activity
Mus musculus, Gene Ontology annotations

Binding to a specific RNA molecule to prevent it from interacting with other partners or to inhibit its localization to the area of the cell or complex where it is active.

Identifier: GO:0140610
Parent terms: is a molecular sequestering activity
Aspect: molecular function
Evidence codes: IDA direct assay; IEA electronic annotation; ISO sequence orthology; ISS sequence or structural similarity

Genes annotated directly (6):
- Adarb2 (adenosine deaminase, RNA-specific, B2): enables, IEA; ISO
- Ifit1 (interferon-induced protein with tetratricopeptide repeats 1): enables, IDA (part of negative regulation of viral translation) PMID:27240734; ISS; ISO
- Ifit1bl1 (interferon induced protein with tetratricpeptide repeats 1B like 1): enables, ISO
- Ifit1bl2 (interferon induced protein with tetratricopeptide repeats 1B like 2): enables, ISO
- Stat3 (signal transducer and activator of transcription 3): enables, ISO
- Zar1 (zygote arrest 1): enables, IDA PMID:36264786
